GO term: inositol-1,4,5-trisphosphate 3-kinase activity
Species: Arabidopsis thaliana
Database: Gene Ontology annotations
Description: Catalysis of the reaction: 1D-myo-inositol 1,4,5-trisphosphate + ATP = 1D-myo-inositol 1,3,4,5-tetrakisphosphate + ADP + H+.
Identifier: GO:0008440
Parent terms: is a inositol trisphosphate kinase activity
Aspect: molecular function
Evidence codes: IBA biological aspect of ancestor

Genes annotated directly (2):
- IPK2a (inositol polyphosphate kinase 2 alpha): enables, IBA
- IPK2BETA (inositol polyphosphate kinase 2 beta): enables, IBA
